X-linked juvenile retinoschisis 1
Homo sapiens, Rat Genome Database disease ontology annotations

A retinoschisis characterized by schisis (splitting) of the neural retina leading to reduced visual acuity in males due that has material basis in the RS1 gene on chromosome Xp22.

Identifier: DOID:0060763
Synonyms: congenital X-linked retinoschisis; juvenile retinoschisis, X chromosome-linked; RS1; X-linked juvenile retinoschisis; X-linked retinoschisis; XLRS
Parent terms: is a X-linked recessive disease; is a retinoschisis
Evidence codes: IAGP association of genotype and phenotype; ISS sequence or structural similarity

Genes annotated directly (1):
- RS1 (retinoschisin 1): IAGP from ClinVar; IAGP from OMIM; IAGP from ClinVar PMID:17031297; 5 more
